Organism: Sus scrofa
Source: Gene Ontology annotations
Aspect: molecular function
Evidence codes: IBA biological aspect of ancestor; IEA electronic annotation

Genes annotated directly (1):
- RSBN1 (round spermatid basic protein 1): enables, IBA; IEA

Genes annotated directly: enables, IEA (6):
KDM1A PHF8 PHF2 RAD23A KDM7A RAD23B

GO term: histone H4K20 demethylase activity
Catalysis of the removal of the methyl group from a modified lysine residue at position 20 of the histone H4 protein. This is a dioxygenase reaction that is dependent on Fe(II) and 2-oxoglutarate.
Identifier: GO:0035575
Synonyms: histone demethylase activity (H4-K20 specific); histone demethylase activity (H4K20-specific); histone H4-K20 demethylase activity; histone H4-methyl-lysine-20 demethylase activity; histone H4K20me demethylase activity
Parent terms: is a 2-oxoglutarate-dependent dioxygenase activity; is a histone H4 demethylase activity
